Relations of Homo sapiens BAX in curated interaction databases, through Pathway Commons

BAX interacts with AKAP1 (BioGRID) [PMID 34079125]; AKT1 (IntAct) [PMID 26763134]; ANAPC4 (BioGRID) [PMID 29549242]; ANP32B (IntAct/BioGRID) [PMID 24412244]; AR (BIND) [PMID 16137620]; ARL10 (BioGRID) [PMID 35844135]; ATAD5 (IntAct/BioGRID) [PMID 26496610]; ATF2 (BIND) [PMID 15546613]; ATPAF1 (IntAct) [PMID 19968986]; BAD (IntAct/BioGRID) [PMID 17274640, 19427863]; BAG3 (BioGRID) [PMID 23824909]; BAK1 (IntAct/DIP/BioGRID/HPRD) [PMID 11571294, 15694340, 15901672, 16439990, 17289999, 17606912 and 2 more]; BAP1 (BioGRID) [PMID 35446349]; BBC3 (BIND/BioGRID/HPRD) [PMID 15574335, 34587475]; BCL2 (BIND/IntAct/DIP/BioGRID/HPRD) [PMID 8358790, 9111042, 9115213, 9130713, 9388232, 9463381 and 24 more]; BCL2A1 (BioGRID/HPRD) [PMID 10753914]; BCL2L1 (BIND/IntAct/DIP/BioGRID/HPRD) [PMID 9027312, 9111042, 9372935, 9388232, 9824152, 11060313 and 30 more]; BCL2L10 (IntAct/BioGRID/HPRD) [PMID 11278245, 23235460, 33961781]; BCL2L11 (IntAct/DIP/BioGRID) [PMID 17289999, 17525735, 18948948, 19427863, 21199865, 23235460 and 2 more]; BCL2L12 (IntAct/BioGRID) [PMID 26186194, 28514442, 29749471, 33961781]; BCL2L15 (IntAct/BioGRID) [PMID 28514442, 33961781]; BCL2L2 (IntAct/DIP/BioGRID) [PMID 10381646, 17289999, 18981409, 21199865, 25115399, 28514442 and 1 more]; BCL2L2-PABPN1 (IntAct/DIP/BioGRID) [PMID 10381646, 17289999, 18981409, 21199865, 25115399, 28514442 and 1 more]; BDP1 (IntAct/BioGRID) [PMID 26496610]; BECN1 (IntAct) [PMID 24034250].
BAX interacts with BID (BIND/IntAct/DIP/BioGRID/HPRD) [PMID 12624108, 15574335, 17289999, 17520191, 20956295, 23374347 and 1 more]; BLVRA (BIND) [PMID 16137620]; BNIP5 (BioGRID) [PMID 33961781]; C15orf48 (BioGRID) [PMID 27499296]; C18orf21 (IntAct/BioGRID) [PMID 26496610]; C9orf78 (BioGRID) [PMID 35241646]; CAPN1 (BIND) [PMID 16094403]; CARM1 (BIND) [PMID 16137620]; CASP3 (BioGRID) [PMID 15254227]; CASP7 (BioGRID) [PMID 15254227]; CASP8 (BioGRID) [PMID 15254227]; CASP9 (BioGRID) [PMID 15254227]; CDC6 (BIND) [PMID 15574335, 16109380]; CFTR (IntAct) [PMID 36012204]; CLDN11 (BIND) [PMID 15924147]; CLU (BIND/BioGRID) [PMID 16113678, 19118032, 19177010, 21567405, 23538443]; CLUAP1 (BioGRID) [PMID 29615496]; COPS5 (BioGRID) [PMID 31950832]; COQ9 (BioGRID) [PMID 27499296]; CREBBP (BIND) [PMID 15829968]; CRYAA (BIND/BioGRID) [PMID 14752512]; CRYAB (BIND/BioGRID) [PMID 14752512]; CTNNB1 (BIND) [PMID 15829968]; CYCS (BioGRID) [PMID 15254227]; E2F4 (BIND) [PMID 11799067, 15525513, 15782160].
BAX interacts with EDRF1 (IntAct/BioGRID) [PMID 26496610]; EP300 (BIND) [PMID 16137620]; ERCC6 (IntAct/BioGRID) [PMID 26496610]; ERN1 (IntAct/HPRD) [PMID 16645094]; ESR2 (BioGRID) [PMID 29509190]; FBXL20 (BioGRID) [PMID 34587475]; FCGRT (BioGRID) [PMID 31536960]; FGFR1 (BioGRID) [PMID 18022941]; GEMIN2 (IntAct/BioGRID) [PMID 26496610]; GIMAP5 (BioGRID) [PMID 16509771]; GSK3B (IntAct/DIP) [PMID 20080742]; GSTK1 (BioGRID) [PMID 31536960]; GTF2B (BIND) [PMID 15710329]; GUK1 (BioGRID) [PMID 31536960]; HDAC6 (BioGRID) [PMID 21847364]; HMGA1 (BIND) [PMID 15924147]; HSCB (IntAct/BioGRID) [PMID 28380382]; HSD17B10 (IntAct/BioGRID) [PMID 29128334]; HSF2BP (IntAct/BioGRID) [PMID 32296183]; HSPA1A (BioGRID) [PMID 32687490]; HSPA1B (BioGRID) [PMID 32687490]; HSPA4 (BioGRID) [PMID 15388581]; HSPA7 (BioGRID) [PMID 32687490]; HSPD1 (BioGRID) [PMID 12070120]; IRF3 (IntAct) [PMID 20360684].
BAX interacts with ITCH (BioGRID) [PMID 32690868]; JUN (BIND) [PMID 15546613]; KAT5 (BIND) [PMID 15829968]; KCNA3 (IntAct/DIP/BioGRID/HPRD) [PMID 18818304, 20114030]; LEF1 (IntAct/BioGRID) [PMID 24412244]; LIG3 (IntAct/BioGRID) [PMID 26496610]; LMBR1L (BioGRID) [PMID 31073040]; LONRF3 (BioGRID) [PMID 31536960]; LRRK2 (BioGRID) [PMID 24991765]; MAP2K1 (IntAct/BioGRID) [PMID 24412244]; MAPK8 (BioGRID) [PMID 19910452]; MBD3 (BIND) [PMID 14633992]; MCL1 (IntAct/DIP/BioGRID/HPRD) [PMID 10837489, 17525735, 18981409, 19148187, 19968986, 21199865 and 7 more]; MCM5 (BIND) [PMID 16109380]; MECP2 (BIND) [PMID 14633992]; MED1 (BIND) [PMID 16137620]; MEPCE (BioGRID) [PMID 17643375]; MKRN2 (BioGRID) [PMID 32460013]; MOAP1 (BIND/BioGRID/HPRD) [PMID 11060313, 15949439]; MT-ND5 (BioGRID) [PMID 25115399]; MT-RNR2 (IntAct/HPRD) [PMID 12732850]; MUC1 (BIND) [PMID 15710329]; NCAPD3 (IntAct) [PMID 29028794]; NCOA1 (BIND) [PMID 16137620]; NCOA2 (BIND) [PMID 16137620].
BAX interacts with NCOA3 (BIND) [PMID 16137620]; NIN (IntAct/BioGRID) [PMID 26496610]; NOL3 (BIND/HPRD) [PMID 15383280]; NSFL1C (IntAct/BioGRID) [PMID 26496610]; OCIAD1 (BioGRID) [PMID 27499296, 32877691]; ORC1 (BIND) [PMID 16109380]; ORC2 (BIND) [PMID 15910003, 16109380]; ORC4 (BIND) [PMID 16109380]; PARK7 (BioGRID) [PMID 21852238]; PCBP1 (BioGRID) [PMID 26344197]; PKM (BioGRID) [PMID 26344197]; PMAIP1 (BioGRID/HPRD) [PMID 15705586]; PNPLA6 (IntAct/BioGRID) [PMID 26496610]; POLR2A (BIND) [PMID 15899964]; PPM1J (IntAct/BioGRID) [PMID 27880917]; PPP1CA (HPRD) [PMID 17274640]; PRDX1 (BioGRID) [PMID 26344197]; PRDX2 (BioGRID) [PMID 26344197]; PRKCE (IntAct) [PMID 17668322]; PRKN (BioGRID) [PMID 28760928, 32929329]; PRSS23 (IntAct/BioGRID) [PMID 26496610]; PSMC3 (BioGRID) [PMID 20431057]; PSMC5 (BioGRID) [PMID 20431057]; PYCARD (BIND/IntAct) [PMID 14730312]; RBL2 (BIND) [PMID 15525513].
BAX interacts with RNF144B (IntAct/BioGRID) [PMID 20300062]; RNF4 (BioGRID) [PMID 29180619]; RPN2 (BioGRID) [PMID 36168628]; RPS27A (DIP) [PMID 18362350]; RTL10 (IntAct) [PMID 23055042]; RUVBL1 (BIND) [PMID 15829968]; SERPINB12 (IntAct/BioGRID) [PMID 26496610]; SERPINB13 (BIND) [PMID 15829968]; SERPINH1 (BioGRID) [PMID 26344197]; SFN (IntAct/HPRD) [PMID 11574543]; SH3GLB1 (BIND/IntAct/BioGRID/HPRD) [PMID 11161816, 11259440, 19074440]; SLC25A4 (BioGRID/HPRD) [PMID 9748162]; SLC25A46 (BioGRID) [PMID 32877691]; SMAD4 (BioGRID) [PMID 31932471]; SNCA (IntAct/BioGRID) [PMID 25241761, 32814053]; SP1 (BIND) [PMID 15838506]; TAF1 (BIND) [PMID 15710329, 15899964, 15988478]; TBP (BIND) [PMID 15710329, 16137620]; TOMM20 (IntAct) [PMID 20300062]; TOMM22 (BioGRID) [PMID 17635912]; TOMM40 (BioGRID) [PMID 17635912]; TP53 (BIND/IntAct/DIP/BioGRID) [PMID 15607964, 15710329, 16009130, 24814347, 25115399, 25241761 and 1 more]; TP73 (BIND) [PMID 15893728]; TRIM14 (BioGRID) [PMID 29053956]; TRIM25 (BioGRID) [PMID 29117863].
BAX interacts with TRIM67 (BioGRID) [PMID 36215168]; TXN2 (BioGRID) [PMID 31536960]; UBA52 (DIP) [PMID 18362350]; UBB (DIP) [PMID 18362350]; UBC (IntAct/DIP) [PMID 18362350]; UHRF2 (IntAct/BioGRID) [PMID 21952639]; USP12 (BioGRID) [PMID 36361894]; USP30 (BioGRID) [PMID 34381024]; UVRAG (IntAct/BioGRID) [PMID 21597469, 30686098]; VCP (BioGRID) [PMID 23383273]; VDAC1 (BIND/BioGRID/HPRD) [PMID 9843949, 12767928, 15637055, 28760928]; VIRMA (BioGRID) [PMID 29507755]; VRK2 (IntAct) [PMID 23449449]; WDR76 (BioGRID) [PMID 31353912]; XIAP (BioGRID) [PMID 21712378]; XRCC5 (BIND/BioGRID) [PMID 15910003, 19177010]; XRCC6 (IntAct/BioGRID) [PMID 15205477, 18784078, 19118032, 19177010, 19247369, 21042904 and 1 more]; YWHAB (BioGRID) [PMID 22785534]; YWHAQ (BioGRID/HPRD) [PMID 12426317]; YY1 (IntAct/BioGRID) [PMID 26496610]; ZBTB24 (BioGRID) [PMID 19074440]; ZRANB1 (BioGRID) [PMID 35944360].